# IGJ

Organism: Homo sapiens
Source: Enrichr library BioPlex 2017
Set type: proteins that physically interact with the named protein or belong to its complex
Resource: http://bioplex.hms.harvard.edu/

Genes (19):
- APCDD1 (APC down-regulated 1)
- DDX31 (DEAD-box helicase 31)
- FRMD1 (FERM domain containing 1)
- GTF2B (general transcription factor IIB)
- HBM (hemoglobin subunit mu)
- HVCN1 (hydrogen voltage gated channel 1)
- ICE2 (interactor of little elongation complex ELL subunit 2)
- KIR2DS2 (killer cell immunoglobulin like receptor, two Ig domains and short cytoplasmic tail 2)
- NPB (neuropeptide B)
- PLEKHG6 (pleckstrin homology and RhoGEF domain containing G6)
- RHOBTB1 (Rho related BTB domain containing 1)
- SLC25A15 (solute carrier family 25 member 15)
- SNX27 (sorting nexin 27)
- TIMM50 (translocase of inner mitochondrial membrane 50)
- TMEM237 (transmembrane protein 237)
- TRIAP1 (TP53 regulated inhibitor of apoptosis 1)
- WDR6 (WD repeat domain 6)
- ZCCHC17 (zinc finger CCHC-type containing 17)
- ZNF491 (zinc finger protein 491)
